bone resorption disease
Caenorhabditis elegans, Alliance of Genome Resources disease annotations

A bone remodeling disease that results in an abnormal decrease of bone density or mass.

Identifier: DOID:0080011
Synonyms: Bone Resorption; Bone Resorptions; Osteoclastic Bone Loss; Osteoclastic Bone Losses
Parent terms: is a bone disease; is a bone remodeling disease
Child terms with annotated genes: osteoporosis (39); Osteolysis (11)
Evidence codes: IEA electronic annotation

Associated genes (9):
- acn-1 (Inactive angiotensin-converting enzyme-related protein): marker via orthology, IEA based on Ace2 (Rno)
- F02E9.7 (Tartrate-resistant acid phosphatase type 5): marker via orthology, IEA based on Acp5 (Rno)
- K03B8.6 (uncharacterized protein): marker via orthology, IEA based on Mmp9 (Rno)
- pat-2 (Integrin alpha pat-2): marker via orthology, IEA based on Itgav (Rno)
- sex-1 (Steroid hormone receptor family member cnr14): marker via orthology, IEA based on Pparg (Rno)
- Y113G7B.15 (Pept_C1 domain-containing protein): marker via orthology, IEA based on Ctsk (Rno)
- zmp-2 (Matrix metalloproteinase-B): marker via orthology, IEA based on Mmp9 (Rno)
- zmp-3 (Matrix metalloproteinase-C): marker via orthology, IEA based on Mmp9 (Rno)
- zmp-5 (Peptidase metallopeptidase domain-containing protein): marker via orthology, IEA based on Mmp2 (Rno) | implicated via orthology, IEA based on MMP2 (Hsa)

Further genes annotated to more specific terms (45):
baf-1, ced-9, copb-2, cyp-29A4, daf-12, daf-2, dbl-1, E03H4.8, F56A4.3, F56A4.4, glp-1, gsr-1, gst-1, gst-10, gst-23, gst-25, gst-41, hif-1, ifa-1, ifa-3, ifb-2, ifc-1, kin-32, lin-12, lmn-1,
maf-1, mua-6, nhr-48, nhr-8, nrfl-1, pcn-1, pdfr-1, pik-1, plst-1, pmk-1, pmk-2, rnt-1, sir-2.1, snf-6, sod-2, sod-3, vha-15, vha-18, Y45G12C.3, ZK563.2
